Transcription factor: HSFX2 (heat shock transcription factor family, X-linked 2)
Species: Homo sapiens
Database: ChEA3 tissue library, other lower GI
Content: genes co-expressed with the factor in samples of this tissue

Co-expressed genes (300):
RP11-810P12.1 RPL21P4 CTA-215D11.4 RP11-346C16.4 SLC16A11 UBE2NL GS1-594A7.5 SKA2P1 RP11-333A23.2 RPL5P13 AVP RPL3P11 ENO1P3 RP11-748H22.1 RPL5P22 RP11-175E9.2 KB-1582A10.1 ALG1L11P RP11-108M12.2 CNN2P4 RP11-20I20.1 RP11-214N15.5 RPS27AP1 EEF1A1P17 RP11-462L8.2
RP11-162A23.5 RPL18AP7 RP11-192C21.1 RP11-807H22.5 PIP5KL1 RP11-289I10.2 TEX29 UFSP1 KB-1027C11.4 CERS1 AL137860.1 PLK5 TNNI3K RP11-129B9.1 P2RX3 POU2AF2 COX4I2 RP11-179H18.5 HES5 GRP TMEM121 AC007163.1 AC009948.7 AC006033.22 CDPF1
CCDC89 AC243945.1 AC016142.1 AC104981.1 AL133335.1 RP11-824M15.3 RP11-51O6.1 KRT8P22 HNRNPLP2 RPSAP11 RP11-507M3.1 RPS2P32 ELANE PCDHA7 FTH1P3 MTMR9LP CLEC4M RP11-574F21.3 TMEM239 MTND2P8 RPL7P11 OPRL1 RPL4P5 RP1-182O16.1 PTGDS
TMEM86A TGFBR3L AC022210.2 POMC SCN2B CTB-96E2.2 C1QTNF4 LINGO1 RP11-389O22.4 RP3-337H4.6 PCDHA6 POMGNT2 TYR FAM43B CTBP2P4 SNAPIN FIBCD1 APOBEC3G FZD2 NOC4L MAFIP RPL10P1 HYAL1 SARDH CTD-2161E19.1
FXYD1 KAT8 RP11-229A12.2 RTN4R RP11-434D2.9 CTB-159G17.4 DEAF1 CTD-2090I13.3 CCS PCDHB9 FOXS1 RAPSN SAXO5 SPESP1 ZNF324 RGS10 HSD11B1L C8orf48 RP5-867C24.1 GDI2P2 KLK6 SRGAP2D LINC02572 DBP AC010468.1
RP11-408P14.1 SRRM3 ODAD3 CNTFR KB-1683C8.1 RP11-165H4.2 RPL13AP6 RP3-468K18.7 NAXE AC109829.2 LOXL3 HSPE1P10 C15orf61 AC073072.7 FAM161A KLHL22 RP11-4M23.4 POU2AF3 TRPT1 NRL TUSC1 DHRS12 VAMP5 TRIM11 SMG9
BBLN RP11-216M21.1 UBL4A KDM4D RPL7AP8 FES ZNF581 CZIB GNB1L RP11-628J14.1 GAS2L1 RADIL RASA4DP XRCC1 RPS27A RRP1 RP11-428J1.2 MZT2B FAHD2CP RP11-617J18.1 AKNAD1 RP11-80H18.3 PNKD FLYWCH2 MKS1
RP11-389O22.5 RBM42 KRI1 CIAPIN1P RNF113A CTSF TMEM42 DNAJC18 TIMP4 LRP3 SGTA PACSIN1 RPS15A FNDC5 TSEN34 ENO3 NT5DC2 GAPDHP31 DAQB-143M3.10 TRMT2A TACO1 PTDSS2 AGBL5 TMEM219 RP11-402J6.3
TMEM175 NTHL1 RPL10 ARSJ MISO1 FUOM RANGRF TMEM59L FBLN7 DNAJC4 RPL10P15 DLL3 NRM SYNGR1 RASSF1 NLGN3 LRRC20 NR1D1 KRT18P61 CFAP20 RP11-231P20.6 RP11-140L24.3 BCAN PEX6 PEMT
RPS8 GLB1L HAUS1 RNASEH2C PDRG1 DDAH2 CROCCP4 VWA5B1 SOX15 MRPL21 DCP1B GMPSP1 SIVA1 ARMC7 HRC THAP3 CLDND2 HSPA12B PALM RP11-348H3.2 NT5C3B LAS1L TMEM177 RPS7P3 COQ3
DGCR6L ANKRD54 LCMT1 MRPS14 AKR7A2 F10 CDH23 GRIN3A TMEM107 PTN ARL3 ZFPL1 MDK FAM229A RP11-465N4.2 SNRPN SLC2A8 C12orf57 NDUFB10 CTD-2651B20.2 MZT2A CYB5D2 NPRL2 ZFTRAF1 PMF1
A1BG ZNF446 GAMT POLE3 THUMPD2 LDOC1 RPS13 AIP EIF4EBP3 NABP2 SNRPB2 CAMK1 XXBAC-BCX105D18.9 TPTE2P1 C1DP1 HIGD1B RP11-209A2.1 GPS1 THAP7 KCNK7 CENPB SPCS1 WBP1 SF3A2 UCK1
